FMN binding
Rattus norvegicus, Gene Ontology annotations

Binding to flavin mono nucleotide. Flavin mono nucleotide (FMN) is the coenzyme or the prosthetic group of various flavoprotein oxidoreductase enzymes.

Identifier: GO:0010181
Synonyms: flavin mononucleotide binding
Parent terms: is a ribonucleotide binding; is a anion binding
Aspect: molecular function
Evidence codes: IBA biological aspect of ancestor; IDA direct assay; IEA electronic annotation; IMP mutant phenotype; ISO sequence orthology; ISS sequence or structural similarity

Genes annotated directly (16):
- Mtrr (5-methyltetrahydrofolate-homocysteine methyltransferase reductase): enables, IEA; IBA; ISO
- Hao1 (hydroxyacid oxidase 1): enables, IEA; ISO
- Dhodh (dihydroorotate dehydrogenase): enables, IDA PMID:9693067
- Hao2 (hydroxyacid oxidase 2): enables, IDA PMID:15683236; IEA
- Nos1 (nitric oxide synthase 1): enables, IDA PMID:1383204; IDA PMID:14966111; IDA PMID:17029414; IEA; 1 more
- Ndufv1 (NADH:ubiquinone oxidoreductase core subunit V1): enables, IEA
- Ndor1 (NADPH dependent diflavin oxidoreductase 1): enables, IEA; IBA; ISO
- Por (cytochrome p450 oxidoreductase): enables, IMP PMID:16928691; IEA; IBA
- Tyw1 (tRNA-yW synthesizing protein 1 homolog): enables, IEA
- Dpyd (dihydropyrimidine dehydrogenase): enables, ISO
- Iyd (iodotyrosine deiodinase): enables, ISS; IEA; ISO
- Nos3 (nitric oxide synthase 3): enables, IEA; IBA
- Nos2 (nitric oxide synthase 2): enables, IEA; IBA; ISO
- Pnpo (pyridoxamine 5'-phosphate oxidase): enables, IEA; ISO
- Ppcdc (phosphopantothenoylcysteine decarboxylase): enables, ISO
- Dus2 (dihydrouridine synthase 2): enables, ISO
